gonad development (GO:0008406)
Caenorhabditis elegans, WormEnrichr library GO Biological Process AutoRIF Predicted zscore

Set type: genes predicted for the term from their co-expression with genes already linked to it

Genes (200):
afd-1, alg-2, ama-1, ani-1, apr-1, arid-1, arrd-4, asd-1, baz-2, bet-1, bet-2, bltp-2, brf-1, C02F12.8, C06B8.7, C33A11.2, C50F2.2, C52B9.8, cam-1, cbp-1, ccr-4, cdc-14, cdc-25.2, cdh-4, ced-4,
ced-9, ceh-44, ceh-58, chd-3, chd-7, cht-1, cip-2A, citk-1, cls-3, cnk-1, cnt-2, coh-1, cpt-1, crb-1, csk-1, cyk-4, daf-1, daf-19, dcap-2, ddr-2, din-1, dip-2, dlg-1, dpy-21, dpy-22,
dpy-27, dpy-28, ebax-1, efn-4, egl-27, egrh-3, emb-5, epc-1, F08G2.7, F12F6.1, F14B4.1, F31A3.5, F46H5.4, F53B3.5, F59E12.9, gei-4, gei-8, gex-2, gid-1, gogo-1, grdn-1, hcp-6, hmp-1, hmp-2, hmr-1,
hrpa-1, hrpr-1, hrpu-1, icp-1, igcm-3, ing-3, inx-3, jmjd-2, K10C3.4, kin-4, lag-1, lat-1, let-418, let-526, let-711, let-765, lgl-1, lin-13, lin-36, lron-11, lsy-12, mab-20, maco-1, magi-1, mbk-2,
mcd-1, mel-11, mep-1, mes-4, mig-38, mrck-1, mtm-3, mtm-5, nhr-20, nlr-1, noca-1, nono-1, npp-8, nurf-1, pbrm-1, phf-10, picc-1, pig-1, pis-1, pkn-1, plx-1, pop-1, ppm-1.D, pqe-1, pqn-15,
pqn-20, pqn-41, pqn-59, pqn-65, pqn-80, pqn-87, prp-8, ptp-3, R04E5.8, R09F10.3, rbr-2, rig-4, rsa-2, sam-10, sax-3, sax-7, scc-3, sdc-3, sdn-1, set-16, set-19, set-26, sin-3, sma-1, smc-3,
smc-4, smk-1, snrp-200, snx-27, sop-2, sop-3, sor-1, spat-3, spc-1, src-1, srgp-1, ssl-1, sumv-1, sup-17, sup-26, sur-2, swsn-1, swsn-4, swsn-7, syd-2, T09B4.5, T26C12.3, taf-3, tag-266, tam-1,
tbc-13, ten-1, tlk-1, tmem-131, tol-1, top-2, trcs-2, tres-1, trpp-9, trr-1, tsct-2, ubr-5, unc-34, unc-40, unc-71, unc-84, vab-1, vps-50, W05H9.2, W05H9.4, wnk-1, xpo-1, Y50D7A.8, zfp-1, ztf-6
